# NONMMUG011059

Organism: Mus musculus
Source: miEAA, NPInter mature

microRNAs (2):
mmu-miR-139-5p, mmu-miR-876-5p
